Compound: RO4442080-000
Species: Homo sapiens
Database: Probes & Drugs

Targets (9):
- AAK1 (AP2 associated kinase 1): inhibitor; biochemical pActivity 5.86
- CLK1 (CDC like kinase 1): inhibitor; biochemical pActivity 6.28
- CLK4 (CDC like kinase 4): inhibitor; biochemical pActivity 6.15
- CSNK2A1 (casein kinase 2 alpha 1): inhibitor; biochemical pActivity 6.36
- CSNK2A2 (casein kinase 2 alpha 2): inhibitor; biochemical pActivity 6.46
- CSNK2A3 (casein kinase 2 alpha 3): inhibitor; biochemical pActivity 6.36
- DYRK1A (dual specificity tyrosine phosphorylation regulated kinase 1A): inhibitor; biochemical pActivity 5.88
- MYLK3 (myosin light chain kinase 3): inhibitor; biochemical pActivity 5.71
- PRKX (protein kinase cAMP-dependent X-linked catalytic subunit): inhibitor; biochemical pActivity 6.08
